Organism: Homo sapiens
Source: Enrichr library Rare Diseases AutoRIF ARCHS4 Predictions
Set type: genes associated with a disease
Resource: https://amp.pharm.mssm.edu/geneshot/

Genes (200):
ABL1, ACTN4, ADAMTS7, ADCY6, ADGRA2, ADGRL2, AGRN, AKT1, AKT1S1, ANKRD52, ANTXR1, AP3D1, APH1A, ARHGAP35, ARHGEF17, ASAP3, ATN1, B4GALT2, BAG6, BCAR1, BCL9L, CARM1, CD151, CD276, CDC42BPB,
CENPB, CEP170B, CHPF, CKAP4, CNOT12, COL16A1, COL18A1, COL4A5, COL6A1, CRABP2, CTNNA1, CTNND1, CUL7, DAB2IP, DAG1, DAPK3, DBN1, DCHS1, DHCR7, DOK4, DVL3, EFEMP2, EFNB1, EIF4G1, EMILIN1,
EMILIN3, EPHB4, ERF, EVC, EXOC7, FADS2, FASN, FBXL19, FKBP10, FOXL2, FSCN1, FSTL1, FZD1, FZD2, GANAB, GCN1, GIPC1, GPC1, GPR107, GREB1, GTF3C1, HDLBP, HS6ST1, HSPG2, HTRA1,
IGSF3, INHBB, INPPL1, INTS1, IRS1, ITGB5, JUP, KCTD15, KDM5C, KIF26A, KIRREL1, LAMB1, LAMB2, LAMC1, LDLR, LLGL1, LMNB2, LOXL1, LRP1, LRP5, LZTS2, MARVELD1, MDK, MEGF8, MGAT4B,
MLLT1, MMP15, MRC2, MTA1, MVD, MXRA8, MYO1C, NACC1, NAV2, NCOR2, NDST1, NECTIN1, NECTIN2, NEO1, NFATC4, NFE2L1, NHSL3, NIBAN2, NLGN2, NOTCH3, NT5DC2, NUMA1, NYNRIN, OBSL1, PARVA,
PCNX3, PCOLCE, PHOX2A, PIK3R2, PLCB3, PLCG1, PLXNA1, PLXNB2, POFUT2, PRR12, PRRC2A, PRRC2B, PTBP1, PTGFRN, PTK7, PTMS, PTPA, PTPN21, PTPRF, PTPRS, PXDN, RAD23B, RAI1, RCOR2, RET,
RHBDF1, SACK1H, SCAF1, SCARF2, SCRIB, SEC61A1, SELENON, SEMA3F, SERPINH1, SH3PXD2A, SH3PXD2B, SHC1, SIPA1L2, SIX5, SLC12A4, SLC25A30, SLC28A2, SLC39A7, SLC4A2, SLIT2, SLIT3, SMARCD1, SMO, SNX33, SREBF2,
STRN4, SYDE1, TAOK2, TBC1D16, TBX2, TEAD1, TEAD2, TEAD3, TIMP2, TLX2, TMEM63B, TRAF7, TRIM28, TSPAN9, TTYH3, TWIST1, UBA1, UNC5B, VASN, VAV2, YAP1, ZBTB12, ZC3H7B, ZNF358, ZNF664

Gene list: Laurin-Sandrow syndrome
